Organism: Drosophila melanogaster
Source: Alliance of Genome Resources curated wild-type expression

Genes expressed here (2):
- eve (even skipped): (embryonic stage 16, immunohistochemistry) PMID:12417636
- per (period): (embryonic stage 17, in situ reporter) PMID:20558325; (embryonic stage 16, in situ reporter) PMID:20558325

Structure: larval A1-7-innervating DO1 motor neuron
Larval DO1 motor neuron that innervates a muscle of segments A1-7. Its dendritic arborization occupies the lateral domains of the ventral nerve cord neuropil. It exits the ventral nerve cord via the anterior root of the intersegmental nerve and innervates the DO1 muscle of the next posterior segment to its soma with type Ib boutons (Landgraf et al., 1997; Hoang and Chiba, 2001; Zarin and Labrador, 2019).
Identifier: FBbt:00002303
Synonyms: A1-7 MN-DO1 neuron; A1-7 MN9-Ib; A1-7 U1 motor neuron
Parent terms: is a abdominal segment motor neuron; is a larval dorsal A1-7-innervating ISN motor neuron; is a larval DO1 motor neuron
